(S)-3-amino-2-methylpropionate:2-oxoglutarate transaminase activity
Danio rerio, Gene Ontology annotations

Catalysis of the reaction: (S)-3-amino-2-methylpropanoate + 2-oxoglutarate = 2-methyl-3-oxopropanoate + L-glutamate.

Identifier: GO:0047298
Synonyms: (S)-3-amino-2-methylpropionate aminotransferase activity; (S)-3-amino-2-methylpropionate transaminase activity
Parent terms: is a transaminase activity
Aspect: molecular function
Evidence codes: IEA electronic annotation

Genes annotated directly (1):
- abat (4-aminobutyrate aminotransferase): enables, IEA
